Organism: Homo sapiens
Source: Harmonizome dataset GO Biological Process Annotations 2023
Set type: biological process
Association: gene-biological process associations from curated gene annotations
Measurement: association by literature curation

Genes (49):
- ADAM17 (ADAM metallopeptidase domain 17)
- ADIPOQ (adiponectin, C1Q and collagen domain containing)
- APOA1 (apolipoprotein A1)
- BIRC7 (baculoviral IAP repeat containing 7)
- CARD16 (caspase recruitment domain family member 16)
- CARD8 (caspase recruitment domain family member 8)
- CASP1 (caspase 1)
- CASP4 (caspase 4)
- CASP8 (caspase 8)
- CCDC3 (coiled-coil domain containing 3)
- CPNE1 (copine 1)
- CYLD (CYLD lysine 63 deubiquitinase)
- F2RL1 (F2R like trypsin receptor 1)
- GAS6 (growth arrest specific 6)
- GPS2 (G protein pathway suppressor 2)
- GSTP1 (glutathione S-transferase pi 1)
- H2BC11 (H2B clustered histone 11)
- HIPK1 (homeodomain interacting protein kinase 1)
- HSPA1A (heat shock protein family A (Hsp70) member 1A)
- HSPA1B (heat shock protein family A (Hsp70) member 1B)
- IKBKB (inhibitor of nuclear factor kappa B kinase subunit beta)
- IKBKE (inhibitor of nuclear factor kappa B kinase subunit epsilon)
- LAPTM5 (lysosomal protein transmembrane 5)
- MAPKAPK2 (MAPK activated protein kinase 2)
- MIB2 (MIB E3 ubiquitin protein ligase 2)
- NAIP (NLR family apoptosis inhibitory protein)
- NLRP2B (NLR family pyrin domain containing 2B)
- OTULIN (OTU deubiquitinase with linear linkage specificity)
- PELI3 (pellino E3 ubiquitin protein ligase family member 3)
- PPP2CB (protein phosphatase 2 catalytic subunit beta)
- PRKN (parkin RBR E3 ubiquitin protein ligase)
- PTPN2 (protein tyrosine phosphatase non-receptor type 2)
- PYCARD (PYD and CARD domain containing)
- PYDC1 (pyrin domain containing 1)
- PYDC2 (pyrin domain containing 2)
- RFFL (ring finger and FYVE like domain containing E3 ubiquitin protein ligase)
- SHARPIN (SHANK associated RH domain interactor)
- SPATA2 (spermatogenesis associated 2)
- SPHK1 (sphingosine kinase 1)
- SPPL2A (signal peptide peptidase like 2A)
- SPPL2B (signal peptide peptidase like 2B)
- SYK (spleen associated tyrosine kinase)
- TBK1 (TANK binding kinase 1)
- TNFAIP3 (TNF alpha induced protein 3)
- TRAIP (TRAF interacting protein)
- UBE2K (ubiquitin conjugating enzyme E2 K)
- ULK1 (unc-51 like autophagy activating kinase 1)
- XIAP (X-linked inhibitor of apoptosis)
- ZNF675 (zinc finger protein 675)

Gene list: regulation of tumor necrosis factor-mediated signaling pathway
Any process that modulates the rate or extent of the tumor necrosis factor-mediated signaling pathway. The tumor necrosis factor-mediated signaling pathway is the series of molecular signals generated as a consequence of tumor necrosis factor binding to a cell surface receptor. (Gene Ontology, GO_0010803)
Link: http://amigo.geneontology.org/amigo/term/GO_0010803
